Paroxysmal Nerve Pain
Homo sapiens, DisGeNET, curated associations

UMLS: C0751373
Class: Sign or Symptom

Associated genes (16):
- AGER (advanced glycosylation end-product specific receptor): score 0.30; CTD; 1 papers
- CACNA2D1 (calcium voltage-gated channel auxiliary subunit alpha2delta 1): score 0.30; CTD; 4 papers
- CYP17A1 (cytochrome P450 family 17 subfamily A member 1): score 0.30; CTD; 1 papers
- GFRA1 (GDNF family receptor alpha 1): score 0.30; CTD; 1 papers
- GRM5 (glutamate metabotropic receptor 5): score 0.30; CTD; 1 papers
- HMGB1 (high mobility group box 1): score 0.30; CTD; 1 papers
- HTR2C (5-hydroxytryptamine receptor 2C): score 0.30; CTD; 1 papers
- NTRK1 (neurotrophic receptor tyrosine kinase 1): score 0.30; CTD; 1 papers
- OPRM1 (opioid receptor mu 1): score 0.30; CTD; 2 papers
- PRKG1 (protein kinase cGMP-dependent 1): score 0.30; CTD; 1 papers
- SCN9A (sodium voltage-gated channel alpha subunit 9): score 0.30; CTD; 1 papers
- SCN10A (sodium voltage-gated channel alpha subunit 10): score 0.30; CTD; 1 papers
- TAC1 (tachykinin precursor 1): score 0.30; CTD; 1 papers
- TNF (tumor necrosis factor): score 0.30; CTD; 1 papers
- CXCR4 (C-X-C motif chemokine receptor 4): score 0.30; CTD; 1 papers
- GAL (galanin and GMAP prepropeptide): score 0.30; CTD; 1 papers
